Organism: Mus musculus
Source: miEAA, GO Annotations indirect mature

microRNAs (12):
- mmu-miR-125b-5p
- mmu-miR-324-5p
- mmu-miR-326-3p
- mmu-miR-466d-5p
- mmu-miR-466h-5p
- mmu-miR-466i-5p
- mmu-miR-466j
- mmu-miR-466k
- mmu-miR-466l-5p
- mmu-miR-466m-5p
- mmu-miR-466n-5p
- mmu-miR-669m-5p

microRNA set: mesenchymal to epithelial transition involved in metanephric renal vesicle formation (GO:0072285)
